# PMC2876151__F7

Organism: Homo sapiens
Source: Harmonizome dataset PFOCR Pathway Figure Associations 2024
Set type: pathway
Association: protein-pathway associations extracted from figures in published literature
Measurement: association by literature curation

Cdk1 modulates the activity of several DNA damage checkpoint proteins (Pathway Figure Optical Character Recognition, )

Genes (9):
MRE11, RFC4, RFC5, CDC20, DNA2, RFC3, RFC2, CDK1, MRC1

Study: PMC2876151
Link: https://pfocr.wikipathways.org/figures/PMC2876151__F7.html
